# regulation of dendrite morphogenesis

Organism: Mus musculus
Source: Gene Ontology annotations
Aspect: biological process
Evidence codes: IBA biological aspect of ancestor; IDA direct assay; IEA electronic annotation; IGI genetic interaction; IMP mutant phenotype; ISO sequence orthology; ISS sequence or structural similarity

Any process that modulates the frequency, rate or extent of dendrite morphogenesis.

Genes annotated directly (18):
- Adgrb3 (adhesion G protein-coupled receptor B3): involved in, IMP PMID:23628982
- Chrna3 (cholinergic receptor, nicotinic, alpha polypeptide 3): acts upstream of or within, IMP (regulates dendrite morphogenesis) PMID:11027228
- Chrnb2 (cholinergic receptor nicotinic beta 2 subunit): acts upstream of or within, IMP (regulates dendrite morphogenesis) PMID:11027228
- Grin1 (glutamate receptor, ionotropic, NMDA1 (zeta 1)): acts upstream of or within, IMP (regulates dendrite morphogenesis) PMID:15745956
- Kndc1 (kinase non-catalytic C-lobe domain (KIND) containing 1): acts upstream of or within, IDA PMID:17984326 | involved in, IBA
- Lzts1 (leucine zipper, putative tumor suppressor 1): involved in, IBA; ISO; IEA
- Nedd4 (neural precursor cell expressed, developmentally down-regulated 4): involved in, IMP PMID:20159449; IBA; ISO; IEA
- Neurog3 (neurogenin 3): acts upstream of or within, IGI with Fmn1 (occurs in hippocampal neuron) PMID:21818269
- Nr2e1 (nuclear receptor subfamily 2, group E, member 1): acts upstream of or within, IMP (regulates dendrite morphogenesis) PMID:16289828
- Nsmf (NMDA receptor synaptonuclear signaling and neuronal migration factor): involved in, ISS; ISO
- Pqbp1 (polyglutamine binding protein 1): acts upstream of or within, IMP (occurs in cerebral cortex neuron; regulates dendrite morphogenesis) PMID:23512658
- Rap2a (RAS related protein 2a): involved in, ISS; IEA; ISO
- Sarm1 (sterile alpha and HEAT/Armadillo motif containing 1): involved in, IMP PMID:21555464
- Sdc2 (syndecan 2): involved in, IMP PMID:21555464
- Sema4d (sema domain, immunoglobulin domain (Ig), transmembrane domain (TM) and short cytoplasmic domain, (semaphorin) 4D): involved in, ISS; IEA; ISO
- Skor2 (SKI family transcriptional corepressor 2): acts upstream of or within, IMP (regulates dendrite morphogenesis) PMID:21937600
- Stk11 (serine/threonine kinase 11): acts upstream of or within, IMP PMID:24367100
- Tnik (TRAF2 and NCK interacting kinase): involved in, ISS; ISO

Genes annotated directly: involved in, ISO (5):
Gsk3b, Ptprz1, Robo1, Sipa1l1, Syne1

Genes annotated directly: involved in, IBA (5):
Efhc2, Hecw1, Hecw2, Kctd12, Nedd4l

Further genes annotated to more specific terms (80):
Cask, Ppp3ca, Ephb2, Xlr3b, Camk2b, Ankrd27, Reln, Parp6, Kalrn, Mapre3, Cul7, Nfatc4, Xlr4b, Ss18l1, Tiam1, Fbxw8, Akap5, Anapc2, Dock4, Pias2, Pak3, Opa1, Slc30a1, Cdkl3, Wls,
Eef2k, Dnm1l, Mfn1, Elmo2, Lrp8, Afdn, Dhx36, Dpysl5, Vamp7, Itpka, Mfn2, Wnt5a, Ache, Numb, Cttn, Rab21, Ilk, Marcks, Il1rapl1, Trpc6, Dlg4, Tlx2, Obsl1, Cux2, Ywhah,
Srcin1, Dbn1, Trpc5, Bhlhb9, Epha4, Fbxo31, Met, Fzd4, Numbl, Ptprf, Gorasp1, Rapgef2, Cit, Ptprd, Caprin2, Actr2, Myo5b, Caprin1, Hdac6, Tbc1d24, Sh3glb1, Actr3, Sgk1, Id1, Stau2,
Baiap2, Cdkl5, Grip1, Pafah1b1, Cux1

Identifier: GO:0048814
Parent terms: is a regulation of anatomical structure morphogenesis; is a regulation of dendrite development
Regulates: regulates dendrite morphogenesis
Child terms with annotated genes: negative regulation of dendrite morphogenesis (12); positive regulation of dendrite morphogenesis (70)
